commitment complex
Xenopus tropicalis, Gene Ontology annotations

A spliceosomal complex that is formed by association of the U1 snRNP with the 5' splice site of an unspliced intron in an RNA transcript.

Identifier: GO:0000243
Parent terms: is a U2-type spliceosomal complex
Aspect: cellular component
Evidence codes: IBA biological aspect of ancestor; IEA electronic annotation

Genes annotated directly (1):
- snrpc (small nuclear ribonucleoprotein polypeptide C): part of, IEA

Genes annotated directly: part of, IBA (4):
prpf39, u2af2, prpf39.2, snrpd1
